GO term: valine-tRNA ligase activity
Species: Candidozyma auris
Database: Gene Ontology annotations
Description: Catalysis of the reaction: L-valine + ATP + tRNA(Val) = L-valyl-tRNA(Val) + AMP + diphosphate + 2 H+.
Identifier: GO:0004832
Synonyms: valyl-tRNA synthetase activity
Parent terms: is a aminoacyl-tRNA ligase activity
Aspect: molecular function
Evidence codes: IEA electronic annotation

Genes annotated directly (1):
- CJI97_002881: enables, IEA
